mast-cell leukemia
Homo sapiens, Harmonizome dataset DISEASES Text-mining Gene-Disease Association Evidence Scores

A leukemia that results_in an overwhelming number of tissue mast cells located_in peripheral blood. (Human Disease Ontology, DOID_9254)

Set type: disease
Association: gene-disease associations from automated text-mining of biomedical literature
Measurement: association by text-mining

Genes (70):
KIT, SH3KBP1, KITLG, RASGRP4, PSTPIP2, LPXN, ENPP3, BTK, SETBP1, U2AF1, CD2, TNK2, LYN, ASMT, SORBS1, LCP2, TET2, FIP1L1, SYT1, CD63, YES1, PLK2, GRAP2, SEPTIN2, PDGFRA,
PTPN6, KDR, CD34, TNFRSF8, CCL4L2, CCL4L1, SEPTIN5, CMA1, FES, FGR, TFAP2A, SRSF2, PRODH, CTTN, VAV1, AXIN2, FLT4, SRC, CCL3, NRP1, CD177, ASXL1, AKT1, STAT3, PLK1,
FLT3, ALLC, IFNA2, FLT1, MPO, NTF3, PXN, CBL, CD58, CCL4, ETV6, TYRO3, MITF, GRB2, CCL13, IL4, PTGDS, RASGRP1, EZH2, CD68
